Graves ophthalmopathy
Homo sapiens, Alliance of Genome Resources disease annotations

An autoimmune disease of eyes, ear, nose and throat that is characterized by upper eyelid retraction, lid lag, swelling, redness, conjunctivitis, and bulging eyes.

Identifier: DOID:0081120
Synonyms: Congestive Ophthalmopathy; Dysthyroid Ophthalmopathy; Edematous Ophthalmopathy; Infiltrative Ophthalmopathy; Myopathic Ophthalmopathy; Thyroid Associated Ophthalmopathy
Parent terms: is a autoimmune disease of eyes, ear, nose and throat; is a Graves' disease; is a Hereditary Eye Diseases
Evidence codes: IAGP association of genotype and phenotype; IDA direct assay; IEP expression pattern

Associated genes (20):
- CA1 (carbonic anhydrase 1): implicated, IDA PMID:26034078
- CAT (catalase): marker, IEP PMID:20394549; IEP PMID:15158621
- CCL2 (C-C motif chemokine ligand 2): marker, IEP PMID:18284633
- CTLA4 (cytotoxic T-lymphocyte associated protein 4): implicated, IAGP PMID:16893393 | marker, IEP PMID:19734241
- ICAM1 (intercellular adhesion molecule 1): implicated, IAGP PMID:14557478
- IFNG (interferon gamma): marker, IEP PMID:8444271
- IGF1 (insulin like growth factor 1): marker, IEP PMID:22159761
- IL10 (interleukin 10): implicated, IAGP PMID:21067483 | marker, IEP PMID:11753760
- IL18 (interleukin 18): marker, IEP PMID:12689659
- IL1A (interleukin 1 alpha): marker, IEP PMID:8444271
- IL1RN (interleukin 1 receptor antagonist): marker, IEP PMID:12186498 | implicated, IAGP PMID:19702713
- IL2 (interleukin 2): implicated, IDA PMID:2786308
- IL23R (interleukin 23 receptor): implicated, IAGP PMID:18073300
- IL3 (interleukin 3): implicated, IAGP PMID:20332709
- KIF1A (kinesin family member 1A): marker, IEP PMID:26451909
- PPARG (peroxisome proliferator activated receptor gamma): marker, IEP PMID:14588098
- PTPN22 (protein tyrosine phosphatase non-receptor type 22): implicated, IAGP PMID:17608818
- SERPINE1 (serpin family E member 1): marker, IEP PMID:22385289
- TNF (tumor necrosis factor): marker, IEP PMID:8444271 | implicated, IAGP PMID:15219383; IAGP PMID:16191343
- TSHR (thyroid stimulating hormone receptor): implicated, IDA PMID:20237164; IAGP PMID:22673349

Shown not to apply (2):
- CTLA4 : not implicated, IAGP PMID:22663548
- IL23R : not implicated, IAGP PMID:22663548
